8MGBA CENTRAL NERVOUS SYSTEM
Homo sapiens, Enrichr library Cancer Cell Line Encyclopedia

Set type: genes highly expressed in a cancer cell line relative to other lines
Resource: https://portals.broadinstitute.org/ccle/home

Genes (109):
CRISP2, ZNF365, RORB, SLCO2A1, ANKRD45, SPINK2, NAA11, CHI3L1, GBP1P1, BTBD8, LOC440028, LINC00470, CA3, POLR2K, RARRES2, TMEM67, SPANXA2-OT1, DRC11, HSPA5, VCAM1, KLHDC7B, MEGF10, NPFFR2, COL14A1, DIRAS3,
PLA2G2D, LINC01711, C3orf80, SBSN, FRZB, EZHIP, RNF17, TDRG1, OXGR1, LINC01551, BBS9, GBP4, SAG, PTGDS, MAGEA10, ETNPPL, CH25H, CRISPLD1, C5orf58, LOC339975, TUBA3C, CFB, PAGE4, CDH12, LINC00460,
MT1M, ZNF385D, LOC100507193, COX7B2, PAGE1, PDE7B, CHRNA1, C7orf57, KCNJ15, LINC00619, PTGFR, FOXR2, TAC1, LOC284551, TMEM50B, IFI44L, PPP4R3C, POSTN, CHRNA9, PACRG, GLB1L3, CSRP3, ADAMTSL3, LOC729970, ADGRE1,
CNTN4, RAB42, HAPLN1, ADPRS, LOC284561, PPDPFL, FBXO32, DDO, HSD11B1, LMOD3, ECRG4, MDGA2, MAGEA11, DDIT4L, ZNF829, UBXN6, INSYN2A, ULBP1, LOC148824, CRELD1, ATP8A2, IL31RA, MAGEA4, ADAM21, LOC100505592,
HTR7, IL2RB, CHRM5, TNFSF4, MGC16075, PASD1, MUC15, CST7, TNN
